Organism: Homo sapiens
Source: Harmonizome dataset NURSA Protein Complexes
Set type: protein complex
Association: protein-protein complex associations by identification of protein in complex recovered using IP-MS
Measurement: protein complex by immuno-precipitation followed by mass spectrometry

Genes (84):
FIRRM, CUL3, RPS4X, TOP2B, KLHL24, NR2F6, COPZ1, CNOT7, PATL1, RPS18, BAG6, TOP2A, DDX17, JUND, KPNB1, SHANK3, TCOF1, EEF1A1, CNOT9, MTHFS, CAPZB, PHF8, RFC2, PKP3, RPS4Y1,
NDRG1, DCTPP1, ZC3H7A, DDX5, PTBP1, LDHA, PCBP2, FIGNL1, RUVBL2, FMNL1, HSPA8, MATR3, SFPQ, MSH2, MEFV, LMNA, TUBB, RFC5, GTF2I, SPATA2, KPNA1, EXOSC4, TOP1, RBM15, MTREX,
UBAP2L, TCERG1, CHTF18, EEF1A2, RPLP0, RFC4, MAD1L1, PCBP1, CYLD, CCAR2, TRIP13, H2BC10, RGSL1, HSPA5, EXOSC10, HCFC1, PAICS, TARDBP, U2AF1, WIZ, POLR1C, POLR1E, H2AC8, DSP, CCT4,
ACTC1, HNRNPU, RPL10A, WTAP, TUBA3E, H4C16, HSPA1B, SAR1A, RACGAP1

Set: BL1018 (INTS5)
